Organism: Homo sapiens
Source: miEAA, NPInter mature

microRNAs (50):
hsa-miR-33b-3p, hsa-miR-320b, hsa-miR-4262, hsa-miR-491-3p, hsa-miR-487a-3p, hsa-miR-301b-3p, hsa-miR-143-3p, hsa-miR-302b-3p, hsa-miR-520d-5p, hsa-miR-429, hsa-miR-877-3p, hsa-miR-155-3p, hsa-miR-381-3p, hsa-miR-670-5p, hsa-miR-4429, hsa-miR-500b-5p, hsa-miR-4770, hsa-miR-106b-3p, hsa-miR-28-3p, hsa-miR-3666, hsa-miR-301a-3p, hsa-miR-129-5p, hsa-miR-300, hsa-miR-186-3p, hsa-miR-493-5p,
hsa-miR-486-3p, hsa-miR-501-3p, hsa-miR-379-3p, hsa-miR-19b-1-5p, hsa-miR-454-3p, hsa-miR-502-5p, hsa-miR-33a-3p, hsa-miR-539-3p, hsa-miR-362-5p, hsa-miR-320c, hsa-miR-299-3p, hsa-miR-130b-3p, hsa-miR-376c-3p, hsa-miR-6835-3p, hsa-miR-320d, hsa-miR-140-3p, hsa-miR-4295, hsa-miR-181b-3p, hsa-miR-106a-3p, hsa-miR-485-3p, hsa-miR-6884-5p, hsa-miR-340-5p, hsa-miR-130a-3p, hsa-miR-302a-3p, hsa-miR-154-3p

microRNA set: NONHSAG037206
